Transcription factor: TCF4 (transcription factor 4)
Species: Homo sapiens
Database: ChEA3 tissue library, breast
Content: genes co-expressed with the factor in samples of this tissue

Co-expressed genes (300):
SPARCL1, PTPRB, RUNX1T1, ADGRL4, GIMAP6, PECAM1, GIMAP8, ITGA1, DIPK2B, CD93, ECM2, IGF1, EBF1, FILIP1L, CD34, KCTD12, SERPINF1, PODN, TEK, SERPING1, JCAD, FLT1, DCN, SLIT3, CDH5,
LPAR6, CCDC80, LDB2, C1S, ZEB2, EMCN, CLEC14A, MFAP4, PDGFRB, IRAG1, JAM2, PCDH12, LAMA4, PLVAP, ANK2, DCHS1, ANGPTL2, KDR, SNRK, FRY, TMEM204, AQP1, SHE, CTSO, PPP1R12B,
ENG, ADCY4, ACVRL1, C1R, RGL1, ARHGAP31, ADGRA2, COL14A1, CPXM2, COL15A1, LPP, PHLDB1, ABCA6, PDZRN3, RBMS3, RAMP2, THBS2, ARHGEF15, AEBP1, OLFML1, CACNA1C, TIE1, LMOD1, PRRX1, CYYR1,
HSPA12B, SH2D3C, MEF2C, NOTCH4, RHOJ, TSHZ3, ABCA9, STAB1, VWF, PALMD, ISLR, SETBP1, A2M, LHFPL6, RASGRF2, MXRA5, HIC1, OMD, LUM, SLCO2B1, EZH1, CSF1R, LRP1, MEOX1, TIMP3,
MMP2, DLL4, S1PR1, ECSCR, PLSCR4, ITIH5, APOL3, PLPP1, ADAM33, SSPN, ANGPTL1, TCN2, GPR34, CD36, CXCL12, GJA4, GARRE1, CTSK, LIMS2, RASIP1, GSN, GLT8D2, LAMA2, C1QTNF1, DAAM2,
GALNT16, CBX7, DPT, AKAP13, SFRP4, DDR2, ADAMTS5, TNN, SCN4B, FMNL3, SEMA3G, LRRC32, SVEP1, UTRN, ZCCHC24, ADRA2A, ACTA2, H6PD, DNAAF9, AC255361.1, PCDH18, HLA-E, PLEKHG1, SHROOM4, ZBTB20,
IGSF10, CCL14, FILIP1, EFEMP2, FCGRT, SELENOP, DEPP1, TBX15, SYNE1, ARID1B, MEOX2, NID1, ABCA10, TNS1, CLDN5, ARHGEF40, NHSL2, SCARF1, CYGB, C1QTNF7, DOC2B, EBF2, COL6A1, DPYSL3, FES,
KLHL3, ZEB1, C1QTNF5, PDE2A, GAS7, CD300LG, CNRIP1, THBS4, PLEKHO2, CD74, FMO2, TGFBR3, CYBRD1, ADAMTS2, PLPP3, PRELP, EPAS1, HSPG2, TRIM22, RERE, APOLD1, NFIA, NOSTRIN, KANK3, GNG2,
CPED1, SORBS1, TNS2, PLXNC1, SYNPO, SFRP2, OGN, TMEM119, ITGA9, BTNL9, RASA4, PTGIS, PCOLCE, PALD1, OLFML2B, ELMO1, PDGFRA, KLF2, ARHGEF6, SYNPO2, ITPKB, SMOC2, SSC5D, LILRB5, ROBO4,
NOD1, PLN, HLA-DRB1, LBH, HLA-DOA, CFLAR, EGFLAM, ADAP2, MS4A6A, PDGFD, CHL1, SPARC, COL1A2, ANTXR1, CILP, CMKLR1, STARD9, CALCOCO1, MYH11, FLI1, LMCD1, MXRA8, CD248, KIAA1217, IGF2,
C1RL, VASH1, PEAR1, NOS3, SLC27A1, MYLK, FBLN2, COL6A2, FBN1, SMARCA2, ISM1, COL3A1, MRC1, COL5A3, IL16, FAM13C, PNMA8B, SASH1, RAI2, ZNF423, TBC1D2B, KLF9, COL4A2, HLA-DQB1, CD302,
COL16A1, CFD, IGFBP7, COL6A6, ZFP36L1, RP5-1052I5.2, LTBP4, HLA-DPA1, COL5A2, GASK1B, GOLGA8N, DENND2B, CCDC69, MCAM, GRK3, SOCS3, SPRY1, SCARA5, FOS, ALDH2, COL4A1, SKI, PDK4, NPR1, ZNF264
